# abnormal spatial working memory

Organism: Mus musculus
Source: Mouse Genome Informatics, Mammalian Phenotype annotations of single-gene genotypes

anomaly in the ability to spontaneously process spatial location information in order to navigate or perform other behavior using such location cues, without previous encounters or training at that location

Genes whose perturbation gives this phenotype (83):
- Hfe (homeostatic iron regulator): Hfe<tm2Sly>/Hfe<tm2Sly> PMID:24439478
- Map2k7 (mitogen-activated protein kinase kinase 7): Map2k7<tm1Pngr>/Map2k7<+> PMID:22899651
- Rab39b (RAB39B, member RAS oncogene family): Rab39b<tm1Pdad>/Y PMID:34761259
- Ids (iduronate 2-sulfatase): Ids<tm1Eto>/Ids<tm1Eto> PMID:22704483
- Tuba1a (tubulin, alpha 1A): Tuba1a<Jna>/Tuba1a<+> PMID:17218254
- Adra1d (adrenergic receptor, alpha 1d): Adra1d<tm1Gzt>/Adra1d<tm1Gzt> PMID:15196805
- Eif4h (eukaryotic translation initiation factor 4H): Eif4h<Gt(Ex279)Byg>/Eif4h<Gt(Ex279)Byg> PMID:22234171
- Mecp2 (methyl CpG binding protein 2): Mecp2<tm1Nlnd>/Y PMID:30402709; Mecp2<tm1.1Bird>/Y PMID:30402709
- Tspan7 (tetraspanin 7): Tspan7<tm1Mpass>/Tspan7<tm1Mpass> PMID:28968657
- Adra2c (adrenergic receptor, alpha 2c): Adra2c<tm1Gsb>/Adra2c<tm1Gsb> PMID:10051760
- Nrdc (nardilysin convertase): Nrdc<tm1Eiin>/Nrdc<tm1Eiin> PMID:19935654
- Ntrk2 (neurotrophic tyrosine kinase, receptor, type 2): Ntrk2<tm2.1Tes>/Ntrk2<tm2.1Tes> PMID:23064382
- Gria4 (glutamate receptor, ionotropic, AMPA4 (alpha 4)): Gria4<tm1.1Mony>/Gria4<tm1.1Mony> PMID:17296559
- Aldh2 (aldehyde dehydrogenase 2, mitochondrial): Aldh2<tm1Bcgen>/Aldh2<tm1Bcgen> PMID:31815201
- Nqo2 (N-ribosyldihydronicotinamide quinone reductase 2): Nqo2<tm1Bout>/Nqo2<tm1Bout> PMID:20861374
- Zic2 (zinc finger protein of the cerebellum 2): Zic2<tm1Jaru>/Zic2<+> PMID:22355535
- Bace1 (beta-site APP cleaving enzyme 1): Bace1<tm1Pcw>/Bace1<tm1Pcw> PMID:16354928
- Sardh (sarcosine dehydrogenase): Sardh<em1Tzq>/Sardh<em1Tzq> PMID:31815201
- Xpo4 (exportin 4): Xpo4<em1Gshan>/Xpo4<+> PMID:36182935
- Kcnh3 (potassium voltage-gated channel, subfamily H (eag-related), member 3): Kcnh3<tm1Akmi>/Kcnh3<tm1Akmi> PMID:19923296
- Apoe (apolipoprotein E): Apoe<tm3(APOE*4)Mae>/Apoe<tm3(APOE*4)Mae> PMID:15794991
- Gpr88 (G-protein coupled receptor 88): Gpr88<tm1.2Ics>/Gpr88<tm1.2Ics> PMID:26188600
- Atxn1 (ataxin 1): Atxn1<tm2Hzo>/Atxn1<tm2Hzo> PMID:9651231
- Wwc1 (WW, C2 and coiled-coil domain containing 1): Wwc1<tm1.1Arsc>/Wwc1<tm1.1Arsc> PMID:24117625
- Tcf20 (transcription factor 20): Tcf20<em1Jwji>/Tcf20<+> PMID:32510763
- Mapt (microtubule-associated protein tau): Mapt<tm3(Hdac2)Jae>/Mapt<tm3(Hdac2)Jae> PMID:19424149
- Lnpep (leucyl/cystinyl aminopeptidase): Lnpep<tm1.1Sych>/Lnpep<tm1.1Sych> PMID:19660563
- Nsun5 (NOL1/NOP2/Sun domain family, member 5): Nsun5<em1Lgch>/Nsun5<em1Lgch> PMID:30485550
- Tlr3 (toll-like receptor 3): Tlr3<tm1Flv>/Tlr3<tm1Flv> PMID:20713712
- Lrrc7 (leucine rich repeat containing 7): Lrrc7<Tg(Myl2-TSPYL)1Sich>/Lrrc7<Tg(Myl2-TSPYL)1Sich> PMID:31582721
- Lzts1 (leucine zipper, putative tumor suppressor 1): Lzts1<tm1Kso>/Lzts1<tm1Kso> PMID:26490870
- Itm2b (integral membrane protein 2B): Itm2b<tm1.1Ldad>/Itm2b<tm1.1Ldad> PMID:21048150
- Bhv26: Bhv26/Bhv26<+>
- Iqsec2 (IQ motif and Sec7 domain 2): Iqsec2<em1Csbg>/Iqsec2<+> PMID:31439632
- Kalrn (kalirin, RhoGEF kinase): Kalrn<tm1Ppen>/Kalrn<tm1Ppen> PMID:19625617
- Srgap3 (SLIT-ROBO Rho GTPase activating protein 3): Srgap3<tm1.1Zi>/Srgap3<tm1.1Zi> PMID:22820399
- Rps7 (ribosomal protein S7): Rps7<Mtu>/Rps7<+> PMID:23382688
- Sorcs3 (sortilin-related VPS10 domain containing receptor 3): Sorcs3<tm1.1Tew>/Sorcs3<tm1.1Tew> PMID:24069373
- Arl6ip5 (ADP-ribosylation factor-like 6 interacting protein 5): Arl6ip5<tm1Tnkk>/Arl6ip5<tm1Tnkk> PMID:22210510
- Grm7 (glutamate receptor, metabotropic 7): Grm7<tm1Betz>/Grm7<tm1Betz> PMID:18716219
- Cers1 (ceramide synthase 1): Cers1<tm1.1Kwi>/Cers1<tm1.1Kwi> PMID:23074226
- Spred1 (sprouty protein with EVH-1 domain 1, related sequence): Spred1<tm1Hiin>/Spred1<tm1Hiin> PMID:19118178
- Gprasp2 (G protein-coupled receptor associated sorting protein 2): Gprasp2<tm1.1Jpe>/Y PMID:30926797
- Slc6a8 (solute carrier family 6 (neurotransmitter transporter, creatine), member 8): Slc6a8<tm1.2Lbar>/Y PMID:25485098; Slc6a8<tm1.2Lbar>/Y PMID:27466184
- Dgkb (diacylglycerol kinase, beta): Dgkb<Tn(sb-lacZ,GFP)IR3.PV122Jtak>/Dgkb<Tn(sb-lacZ,GFP)IR3.PV122Jtak> PMID:20657643
- Ptprz1 (protein tyrosine phosphatase receptor type Z, polypeptide 1): Ptprz1<tm1Vlcg>/Ptprz1<tm1Vlcg> PMID:19428613
- Trpc4ap (transient receptor potential cation channel, subfamily C, member 4 associated protein): Trpc4ap<em1Cya>/Trpc4ap<em1Cya> PMID:30765221
- Bex3 (brain expressed X-linked 3): Bex3<em1Jjcar>/Bex3<em1Jjcar> PMID:33100228; Bex3<em2Jjcar>/Bex3<em2Jjcar> PMID:33100228
- Shank1 (SH3 and multiple ankyrin repeat domains 1): Shank1<tm1Shng>/Shank1<tm1Shng> PMID:18272690
- Comt (catechol-O-methyltransferase): Comt<tm1(COMT)Xzho>/Comt<tm1(COMT)Xzho> PMID:24509724; Comt<tm2(COMT)Xzho>/Comt<tm2(COMT)Xzho> PMID:24509724; Comt<tm1.1Tunb>/Comt<tm1.1Tunb> PMID:27388330
- Dcdc2a (doublecortin domain containing 2a): Dcdc2a<tm1.2Jjlo>/Dcdc2a<tm1.2Jjlo> PMID:21883923
- L2hgdh (L-2-hydroxyglutarate dehydrogenase): L2hgdh<Gt(DC0625)Wtsi>/L2hgdh<Gt(DC0625)Wtsi> PMID:25763823
- Hivep2 (human immunodeficiency virus type I enhancer binding protein 2): Hivep2<tm1Sis>/Hivep2<tm1Sis> PMID:23389689
- Ywhaz (tyrosine 3-monooxygenase/tryptophan 5-monooxygenase activation protein, zeta polypeptide): Ywhaz<Gt(OST432062)Lex>/Ywhaz<Gt(OST432062)Lex> PMID:22124272
- Grin1 (glutamate receptor, ionotropic, NMDA1 (zeta 1)): Grin1<tm1Bhk>/Grin1<tm1Bhk> PMID:22726567
- Dgcr8 (DGCR8, microprocessor complex subunit): Dgcr8<Gt(XH157)Byg>/Dgcr8<+> PMID:18469815; Dgcr8<Gt(XG058)Byg>/Dgcr8<+> PMID:23719809
- Foxb1 (forkhead box B1): Foxb1<tm1Pgr>/Foxb1<tm1Pgr> PMID:15654859
- Lrrtm1 (leucine rich repeat transmembrane neuronal 1): Lrrtm1<tm1.1Jaru>/Lrrtm1<tm1.1Jaru> PMID:21818371
- Zc3h14 (zinc finger CCCH type containing 14): Zc3h14<tm1d(KOMP)Wtsi>/Zc3h14<tm1d(KOMP)Wtsi> PMID:28666327
- Otc (ornithine transcarbamylase): Otc<spf-ash>/Y PMID:16497529
- Pcdha: Pcdha<tm4Tyag>/Pcdha<tm4Tyag> PMID:18973563; Pcdha<tm5Tyag>/Pcdha<tm5Tyag> PMID:18973563
- Tbx1 (T-box 1): Tbx1<tm1Bem>/Tbx1<+> PMID:21908517
- Dnmt1 (DNA methyltransferase 1): Dnmt1<em2Jiemw>/Dnmt1<+> PMID:34516921
- Tmem108 (transmembrane protein 108): Tmem108<tm1Lex>/Tmem108<tm1Lex> PMID:28096412
- Stx1a (syntaxin 1A (brain)): Stx1a<tm1Migar>/Stx1a<+> PMID:24136198
- Brinp1 (bone morphogenic protein/retinoic acid inducible neural specific 1): Brinp1<tm1Imts>/Brinp1<tm1Imts> PMID:24528488
- Del(16Dgcr2-Hira)3Aam: Del(16Dgcr2-Hira)3Aam/+ PMID:18469815; Del(16Dgcr2-Hira)3Aam/+ PMID:20360742
- Lhx5as1 (LIM homeobox 5, antisense 1): Lhx5as1<em1Jzx>/Lhx5as1<em1Jzx> PMID:35196493
- Bhv43: Bhv43/?
- Gdi1 (GDP dissociation inhibitor 1): Gdi1<tm1Toni>/Y PMID:12354782; Gdi1<tm1Toni>/Y PMID:18829665
- Cbarp (calcium channel, voltage-dependent, beta subunit associated regulatory protein): Cbarp<tm1.1Yamo>/Cbarp<tm1.1Yamo> PMID:26136667
- Nlgn2 (neuroligin 2): Nlgn2<tm1.1Gchn>/Nlgn2<tm1.1Gchn> PMID:29859117
- Grin2a (glutamate receptor, ionotropic, NMDA2A (epsilon 1)): Grin2a<tm1.1Jpleo>/Grin2a<tm1.1Jpleo> PMID:27317637
- Disc1 (disrupted in schizophrenia 1): Disc1<Rgsc1393>/Disc1<Rgsc1393> PMID:17481393; Disc1<Rgsc1390>/Disc1<Rgsc1390> PMID:17481393
- Dgkh (diacylglycerol kinase, eta): Dgkh<tm1Skne>/Dgkh<tm1Skne> PMID:27167678
- Tanc1 (tetratricopeptide repeat, ankyrin repeat and coiled-coil containing 1): Tanc1<Gt(XE017)Byg>/Tanc1<Gt(XE017)Byg> PMID:21068316
- Zdhhc7 (zinc finger, DHHC domain containing 7): Zdhhc7<tm1.1Wqz>/Zdhhc7<tm1.1Wqz> PMID:31183559
- Pik3r4 (phosphoinositide-3-kinase regulatory subunit 4): Pik3r4<mbe>/Pik3r4<mbe> PMID:29311744
- Dlgap4 (DLG associated protein 4): Dlgap4<Gt(XH723)Byg>/Dlgap4<Gt(XH723)Byg> PMID:30664629
- Ube2j2 (ubiquitin-conjugating enzyme E2J 2): Ube2j2<em1(IMPC)Rbrc>/Ube2j2<em1(IMPC)Rbrc>
- Scn1a (sodium channel, voltage-gated, type I, alpha): Scn1a<em1Anord>/Scn1a<em1Anord> PMID:33910599
- Syngap1 (synaptic Ras GTPase activating protein 1 homolog (rat)): Syngap1<tm1Rlh>/Syngap1<+> PMID:19145222
- C3 (complement component 3): C3<tm1Crr>/C3<tm1Crr> PMID:26400934

Further genes annotated to more specific terms (14):
Camk2a, Chrna7, Pde4b, Thoc2, Dcaf11, Hprt1, Son, Ldlr, Cdh2, Rnf13, Rtl4, Slc6a1, Frrs1l, Dlg4

Identifier: MP:0008428
Synonyms: abnormal SWM
Parent terms: is a abnormal learning/memory/conditioning
Child terms with annotated genes: enhanced spatial working memory (4); impaired spatial working memory (12)
